Organism: Homo sapiens
Source: DSigDB
Evidence: text mining of abstracts

Genes named with it (16):
- ALB (albumin): PMID 24088311, 24426191, 21326220, 24401236, 21518402, 24627603
- ARID4B (AT-rich interaction domain 4B): PMID 21436187, 20435740, 24967261, 20138840, 21680261, 21538464
- ATP8A2 (ATPase phospholipid transporting 8A2): PMID 20141568, 21196226, 21914784, 20682693, 24726357, 20081037
- BCAT1 (branched chain amino acid transaminase 1): PMID 22199237, 24349566, 22226341, 24368787, 24368787, 24103516
- BCKDHA (branched chain keto acid dehydrogenase E1 subunit alpha): PMID 23412862, 24415721, 24770567, 22326532, 22145486, 21238944
- CSN2 (casein beta): PMID 23113736, 23535543, 22247603, 22901560, 19906067, 23027617
- DDR2 (discoidin domain receptor tyrosine kinase 2): PMID 21372430, 23249694, 21370850, 21170537, 21170537
- HACL2 (2-hydroxyacyl-CoA lyase 2): PMID 23512804, 23726033, 23523771, 22443469, 22488216
- HSD17B6 (hydroxysteroid 17-beta dehydrogenase 6): PMID 21690240, 20501910, 24692429, 22938038, 21788362
- IGFBP1 (insulin like growth factor binding protein 1): PMID 22629469, 21849603, 21849603, 22891897, 22312273, 20471889
- INS (insulin): PMID 21275419, 23211516, 20138840, 23554299, 20482494, 24646332
- IVD (isovaleryl-CoA dehydrogenase): PMID 21040472, 21430231, 23474214, 20501910, 21788362
- LEP (leptin): PMID 22843139, 23512346, 24971530, 19793593, 23357529, 19906067
- MTG1 (mitochondrial ribosome associated GTPase 1): PMID 20709897, 20935095, 21856856, 20081037, 19858196
- MTOR (mechanistic target of rapamycin kinase): PMID 22682632, 20528801, 24606899, 23610059, 21769869, 22652809
- NDUFA5 (NADH:ubiquinone oxidoreductase subunit A5): PMID 23246519, 23872849, 20081005, 21951563, 22798354

Compound: Ganlaoqin
